# Diarrheal disorder

Organism: Homo sapiens
Source: Enrichr library DisGeNET
Set type: genes associated with a disease
Resource: https://www.disgenet.org

Genes (12):
CASR, RAPGEF3, GUCY2C, PLG, PRF1, ATP8B1, MIR494, SPINK1, RAP1A, SAA1, DGAT1, SAA@
